# SU9516

Organism: Homo sapiens
Source: DSigDB
Evidence: ChEMBL activity

Targets (7):
- BAZ2B (bromodomain adjacent to zinc finger domain 2B): Potency 50118.7 nM
- CYP3A4 (cytochrome P450 family 3 subfamily A member 4): Potency 794.3 nM
- MAPT (microtubule associated protein tau): Potency 14125.4 nM
- MPHOSPH8 (M-phase phosphoprotein 8): Potency 44668.4 nM
- MTOR (mechanistic target of rapamycin kinase): Potency 6561.4 nM; Potency 10399.2 nM
- NFE2L2 (NFE2 like bZIP transcription factor 2): Potency 18356.4 nM
- THPO (thrombopoietin): Potency 10000.0 nM
